Bipolar Disorder_frontal cortex_GSE5389
Homo sapiens, Harmonizome dataset GEO Signatures of Differentially Expressed Genes for Diseases

Study: GSE5389
Link: http://www.ncbi.nlm.nih.gov/geo/query/acc.cgi?acc=GSE5389
Set type: disease perturbation
Association: gene-disease associations by differential expression of gene following disease perturbation
Measurement: gene expression by microarray

Increased expression (300):
RBM19, PIK3CG, SLCO5A1, KIF18A, CXCL5, HEMK1, PRSS12, CCHCR1, ADAM19, PGA5, TGM2, HUWE1, RBMS2, TSPAN2, ZNF813, SCGB1A1, ZKSCAN5, TRIM29, GPRC5A, KIF11, SYNC, LRRC63, RNASE2, SIRT5, PGAP3,
CPT1A, ASMT, ZNF219, RPS4XP9, CLEC4M, SLC35A2, FCMR, NCLN, INVS, ARAP3, MNS1, SLC66A3, IGFBP1, NAT1, KRT35, KIR2DS1, PLSCR3, ZNF230, MUC4, FZD1, RANBP10, MAGEB1, PPBPP2, STEAP3, TRMT9B,
PTGER3, RPL4, TRIM48, STX2, H3C7, PUS3, MAPK7, KIR3DX1, IKZF1, UBE2D4, TAPT1, EIF4EBP2, RAVER2, PDGFRL, RARRES1, GNL3L, NSD2, OR1D4, CASP4, ACACA, PKNOX1, MPPE1, CAV3, ZNF710, ADCY9,
PDSS1, H3C1, FUT6, ADCY6, SCN9A, HOXB7, IFNA8, UTS2, ACOX3, MAPKAPK2, IGKC, TNP1, KIAA0040, MYH8, STK17B, HSD3B1, EIF3F, EVC, IGF2BP3, NEU3, EFNA4, MZF1, TMEM71, PEMT, LOC1720,
IFNA6, DDIT3, SMIM2, ZCCHC14, IL10, AFF2, CENPF, ALG3, CYP2U1, OR3A1, CDK2, C3orf52, AKR7A3, LOC57399, PIP, EDEM2, ZNF839, TBC1D22B, SMR3B, PITX2, TMEM80, PATJ, HS3ST3B1, ARG1, SLC25A31,
CHRNA3, ABL2, TFDP2, CEACAM7, GYPA, LCK, CHRNB3, TLL1, PSG3, GPR18, IAPP, TCP10L, PLAUR, GTF2A1, ZNF750, NOD2, EN1, ZNF557, CDSN, SIRT6, SEC24D, EPYC, ERCC1, MYO15A, CENPI,
CR2, CA12, SLC5A7, MPZL2, DOLK, MYBPC2, RIPK2, PKLR, KIR2DL1, DELEC1, DPH2, TRIM15, WNT9A, XKR8, SNED1, GCM2, TSHR, GFRA3, TEAD1, LOC100506469, MAB21L2, PP14571, ADGRV1, LILRB4, TK1,
GMPS, PLCG1, NXF2, HTR3A, CALCB, H2BC14, MSX2, GOSR2, ZNF419, SPANXC, CHRNA9, PLA2G3, NHEJ1, PLXNB2, PDPR, MLXIP, MS4A6A, TEAD3, TSPY1, FGF6, ST6GALNAC2, ZNF257, ADAMTS2, AGTR1, GINS2,
STAP1, MB, RAG2, GALNS, RCVRN, CTSS, TFEC, DRD5, SIM1, MUC1, FBXO42, OR10C1, S100A5, TEAD4, MGAM, C9, HDC, RBCK1, KIR2DL2, CDY1, SLC44A4, CEP152, MYH4, IL19, MMP2,
MTMR7, ASB4, CCN6, F5, CHST4, SGCD, BMP2K, FOXN2, KNTC1, TGFB2, ENPP1, LRRC3B, PDLIM3, RARS2, KCNK5, RBM47, TMEM156, COL14A1, SLC26A10P, CYTIP, PIGC, MARCHF3, DNMT3B, JCHAIN, DAZL,
RAB3IP, RBFA, TTTY1, CLDN15, HPX, ZNF208, HOXD3, KCNA10, PLAU, ADAM2, CDKL1, PDE6C, ZNF407, ADAM12, STX17, HHLA1, IGKV1OR2-108, MTTP, LAS1L, INPP5B, MFAP5, ARHGEF28, CPS1-IT1, LAMC3, CHEK2,
LGALS4, TNN, OR2J2, BNIP1, RBM34, ADAM29, NPEPL1, ETHE1, TEX13B, TRIM38, KLHL18, CLPB, CTRL, SLC29A2, CDC25C, CASP8, MBL1P, OVGP1, COL4A4, KIF23, ZNF468, POMT1, ANXA2P2, TMPRSS4, H2BC9

Decreased expression (300):
BCAP29, ST3GAL5, CEP104, ING4, MCF2L2, BLZF1, TEP1, CXCL6, CALM2, PPP2CA, SELE, AKAP11, IREB2, FBXO4, GK, MTRF1L, LPAR4, RAB11FIP1, TFAM, HNRNPH3, RABGAP1, AMMECR1, NCOA2, KLF9, FAM162A,
IL26, POLR3G, CYLD, ARHGAP26, MAGEC1, ANKRD10, INCENP, CNOT4, TBP, THG1L, MINDY2, MSTN, UBE2D1, LOC440434, PPARA, NFATC2IP, PCDHB13, TRAC, MBTD1, FMO3, LINC03040, DDX18, CELF1, DPPA4, JAK2,
ZNF394, SPG21, EIF4G2, WARS2, SLC26A3, FBN2, SOX30, PPIE, XPNPEP3, DIPK1A, APPBP2, PRIM2, MYH1, HNRNPA3P1, SUMO2, CSNK2A1, CDC27, ADNP2, HAPLN1, MAN1A2, CKAP4, CSDE1, AFP, PDCL, ZNF780B,
ARNT, PDCD1LG2, SLC8A1, TSLIG2, SART3, GALNT12, EGR2, CAPZA1, GJA5, MORF4L1, SNRNP200, HEXA, CATSPER2, RAB9BP1, PCGF1, STMN3, LRCH1, CIDEA, RUFY3, FBXO5, MED13L, POLD3, UBFD1, RRH, LCMT2,
KLHL11, DHX9, CALU, OR51E2, HCFC2, DOP1B, FGF20, RAB27B, TRIM33, BRIP1, KRT6B, RFX7, CDCA8, CD1D, MAPK14, DIP2A, DIO1, FOXM1, ZNF44, ZMYM2, DDI2, TGOLN2, HECW1, ZFX, CUL4B,
ADH1B, UBE3A, TCIM, NAP1L1, GALR1, OSBPL8, COPA, STX7, SLC25A30, ZNF250, FBXO21, CFI, WDCP, HEXIM1, OSMR, STXBP6, MBNL1, HERC4, USP33, ADAMTS6, FXN, RASAL2, KYNU, CRCP, SLC29A1,
MGC4859, DGKE, NUP210, NCK1, TNKS, CD47, KLHL28, C17orf75, MRPS18B, ZNF16, NUCLEOLIN, CUL5, SLC30A6, ATF6, KCNJ3, MIA2, NFE2L1, CPAP, HEXA-AS1, USP53, ACTL7B, PDPN, RIOK3, G3BP1, TUBGCP5,
GPR85, SMG1, MYB, TAF13, FPR2, LENEP, OSBPL1A, EIF1AX, EDNRA, MCM3AP, URB1, CYP2R1, RECQL, CEP68, SREK1IP1, OR7E47P, IER2, CACNA1G, PRDM2, TRBC1, EDN2, ID2, INTS7, B3GALT4, NR5A2,
MARCHF6, BRWD1, FEZ2, USP48, NMT2, PAFAH1B2, PANK3, RBM12B, TCL1B, TCL6, ERAP1, PAPSS1, ELAVL2, MOB3B, ATF2, OTUD7B, NPVF, FGFR1, DYNC2H1, CRX, TAF1A, CD38, KDM6B, WFDC2, PRSS38,
FAM120A, TNIP3, PEX10, MMP10, WRN, ACBD3, RAB5B, MDM4, P2RX4, SNORA21, ARK2N, TAOK1, ADORA2A, LRP12, ST6GAL1, THADA, TOM1L2, MCOLN3, PPP6R3, ZMYND8, HSP90AA1, BLTP2, CALHM2, PCDHGA10, SECISBP2,
PARD6B, FBXO11, IRGC, PDE5A, ZNF573, PKM, IL10RB, PAPSS2, KCNAB3, TBC1D5, RPL36AL, C7orf25, LINC00474, APOM, ATM, FTO, SEMA6D, PTGFR, FABP1, POGZ, TNFRSF9, RAB14, NFX1, REXO4, POMP,
CHD9, MRE11, RBM26, BACH1, RAD54L, ENSA, MYH7B, ADCY2, AKT2, ANGEL1, ZNF500, CDH3, VAMP4, SUZ12P1, ID2B, NAB2, SLC16A6, PTK7, BPNT1, KCNA4, RPH3AL, MYO1B, WWC2, SPAG11B, GPM6A
